# HNF1B (HNF1 homeobox B)

Organism: Homo sapiens
Source: ChEA3 tissue library, innate immunity
Content: genes co-expressed with the factor in samples of this tissue

Co-expressed genes (300):
IGLV3-1, IGLV3-12, KIF4CP, RP3-455H14.1, TEX13D, RP11-59H7.1, XTBD1P2, OR4K2, RP11-348M3.6, RP11-552J9.1, CTD-3093B17.2, RP11-73M18.11, RP11-652G5.2, MTCO1P56, PRSS2, AC013470.8, CTC-505O3.1, AGGF1P10, CTB-2L9.1, RPL17P37, RP11-363I22.3, HMGN1P8, CABP5, RP11-451O13.1, PRDM12,
RP11-640N20.1, PGM5P4, RP11-804F13.2, RP11-266L9.3, C9orf43, DMRTC2, BCL6B, RP11-755J8.1, MTMR8, HHIPL1, RP11-289I10.2, UBE2D3P2, RP11-212P7.1, TRIM62, FAM194C, RPL13AP23, AL356289.1, BEND3P1, ZNF616, RP11-401N16.2, RP11-38C17.1, APOM, PRSS1, WDR5B, RP11-114F3.2,
SLC25A42, RTTN, EGF, PCDHGC5, RP11-98J23.1, EEF1B2P1, POM121L1P, ADCY10, SLC6A16, MRPS21P9, UBA52P7, DSCAML1, MAST3, CADPS2, KRT42P, RP11-192C21.1, PALB2, GYPE, PRSS55, RP11-345J4.6, CYP3A7, RP11-175P13.3, GPR75, RP3-472M2.2, PRAMENP,
RP11-727F15.14, KRT18P41, IGHV3-74, CH17-125A10.1, PCDHGB2, SULT2B1, RP11-167N24.3, DOC2GP, DNAJB7, STPG2, MKX, BMS1P7, RPL30P14, RP11-1012A1.4, RP11-6B6.3, DUX4L19, IGHJ6, ZNF382, PMP2, LIN9, C16orf82, ECT2L, ZNF138, LBHD1, EEF1AKMT2,
PABPC1P1, H1-12P, TBC1D27P, AC092106.1, CHIAP2, G6PC2, IGLC5, ZSCAN22, TARS2, DUSP8P5, COL4A4, POMT1, ITSN2, KLHL11, ADAMTSL2, SULT1C5P, KCNQ5, PFN4, VWA2, AC005300.5, DUX4, HNRNPA1P3, HMGN1P10, RP11-613M5.2, ANGPTL1,
RP11-791G16.2, MGAT4EP, ADCY10P1, AC006987.4, RP11-255H23.2, MPIG6B, NEURL1, SPDYE9, ASB15, RP11-333E13.2, EGFL6, ZNF574, CCDC13, ZNF570, RPL7AP26, RGS22, PIGO, SPDYE11, RP11-102M11.1, FOXO1, ADAMTSL5, GLUD1P3, SMIM15, MTRNR2L5, EXOC2,
CCDC28A-AS1, ZCWPW2, BBS12, GYPA, AIPL1, MED15P9, IGLC1, KRABD5, MMS19, TP53I11, HYLS1, FAAHP1, TMPRSS7, TTN, RNF216P1, RNF123, RPS18P12, WFDC12, DDX20, DLX6, FLT4, SLC47A2, PTPRVP, SMYD5, APOBEC3C,
RADX, MRPL53P1, IGSF9B, PRUNE1, RP1-223H12.5, AGGF1P8, CTA-276O3.4, TERF1, LRRC56, RBM45, FADS6, AGAP12P, EFHD1, SDHAP1, RP11-778D9.4, TMEM232, ZBTB14, NCBP1, KIZ, WDR70, CRCP, PCSK7, CUZD1, SLC25A38, FUT6,
NOL10, CTD-3138B18.4, TPTE2P1, RP11-175B9.3, DHRS1, TBC1D5, RP11-345P4.6, ELOCP33, FCRL1, AC005086.1, DRC12, BICDL2, GJD4, CCDC148, RP11-261C10.7, TIAM2, AC019109.1, RP11-701H24.9, RP11-390M11.1, UBR7, MED21, RP11-96O20.4, UBE2Q2P2, CSNK1A1P1, TSPAN31,
AKAP10, SLC18A1, AGFG2, STPG1, RPS20P22, RP11-179A10.2, RNF222, CD300LD, LRRFIP1P1, NCOA5, RP6-218J18.2, MAP4K1, VPS13B, NPM1P17, UNC45A, FBXO2, SULT2A1, SLC25A41, ZNF157, IGHVII-23-1, JPH3, AACSP1, B3GNT7, OXSM, HIF1AN,
KLF2P2, PCDHGA6, RBPMS, COL9A1, DNAH12, BRCC3, KBTBD12, THOP1, PATE4, CTSLP2, TFCP2, PTER, EPS15L1, ACBD6, MEF2C, GPR4, FBXO8, CREB1, KLHDC1, HRG, RBM4B, DHX30, PEX39, ZNF107, ASZ1,
MUC21, NUDT4B, NUDT4P2, PBOV1, CCDC22, SPATA2P1, DNAJC30, CD79A, ADH6, PRKD2, ANKZF1, SH2D3C, ZNF66, RP3-449O17.1, XXBAC-BCX105G6.12, RP11-365F18.3, AC092933.4, AC008074.1, RP5-864K19.6, ANXA8, LMBR1, RP11-203I2.2, PPP1R3E, MS4A10, SLC10A1
